Hyperechogenic Kidneys
Homo sapiens, Harmonizome dataset DisGeNET Gene-Phenotype Associations

An increase in amplitude of waves returned in ultrasonography of the kidney, which is generally displayed as increased brightness of the signal. (Human Phenotype Ontology, HP_0004719)

Link: https://www.disgenet.org/browser/0/1/0/C3275899
Set type: phenotype
Association: gene-phenotype associations curated from genetic association studies
Measurement: genetic association by data aggregation from genome-wide association and other genetic association studies

Genes (12):
DZIP1L, TCTN2, CILK1, INVS, CSPP1, REN, KIAA0586, SLC30A9, BICC1, SARS2, PBX1, CEP290
